# gga-miR-383-3p

Organism: Gallus gallus
Source: miRDB v6.0
Method: targets predicted by MirTarget, scored from 50 to 100; a score above 80 is most likely real

Predicted targets, score 80 to 90 (159):
TMEM170A, PIK3R1, NSMF, MARF1, MACF1, C6orf132, JMY, GNB4, MORC4, POF1B, CYP8B1, ANKIB1, ETNK1, TOX, FNDC3A, CREB5, MCM4, EIF4E, HAGH, PEX11A, CRTC1, BACE2, NCAM2, SLC6A14, DESI2,
DCAF7, PNOC, LRAT, CSMD1, PDK4, RMDN3, CCDC47, TBLX1, ZMAT4, TEAD1, TMEM198, SELENON, FLT3, C1orf74, NRIP1, ZBTB20, CALD1, KPNA3, KHDRBS2, LYRM4, GLCCI1, TBCC, ATP8A2, SPIN1, LACC1,
SGK2, DPM1, HOMER1, CBL, TROVE2, DLEC1, UXS1, NME1, LFNG, KDSR, SESN3, NPTN, DCAF12L2, OTUD1, JPH1, LDLRAD4, LYSMD4, XPO1, TK2, TMEM65, LYPD1, SETD5, EVI5, ARAP2, RAPGEF1,
RNF138, RDH14, MYO3B, ACSL3, NRAS, C6orf106, PATZ1, GAREM1, VPS37B, SMU1, BTG2, TRPV2, GAB3, UHRF1BP1, THAP11, RBSN, CBFA2T3, RRM2B, TIMM44, SLC17A9, ANKRD16, TSLIG3A, L3MBTL4, RGMB, ZNF706,
CHRNA7, WBP2, CCDC166, SLC35E3, SLC22A16, UNC5D, ZNF608, CHAF1B, RAD51, TMEM67, NR1H4, GAB1, RNF166, ADPRH, UPK1B, BMT2, TAOK1, PAPSS2, RBM27, SERPINI1, LOC420770, NRP2, GLT8D2, TMEM87B, ZC3H12D,
MYCBP2, BCHE, FAM89A, WHSC1L1, FKBP15, LHFPL3, CLDN1, NOLC1, BBX, CEP85L, STK38, DDX3X, PLEKHD1, CCDC149, MPC1L, PAK3, RHBDD1, CEP170B, FBXO31, ZFP2, CIT, SEPTIN5, NDST3, LOC101748353, CABLES2,
FAM180B, SSX2IP, OPN5, CDC50A, ATRIP, AFF4, CERT1, SLC27A4, CTNND2

Predicted targets, score 90 to 100 (95):
- ARHGAP45 (Rho GTPase activating protein 45)
- CCSER1 (coiled-coil serine rich protein 1)
- RPS6KA2 (ribosomal protein S6 kinase A2)
- PPIF (peptidylprolyl isomerase F)
- NAV2 (neuron navigator 2)
- CDK19 (cyclin dependent kinase 19)
- VCAM1 (vascular cell adhesion molecule 1)
- KIF3A (kinesin family member 3A)
- AMD1 (adenosylmethionine decarboxylase 1)
- CAMK1D (calcium/calmodulin dependent protein kinase ID)
- TOLLIP (toll interacting protein)
- FLCN (folliculin)
- TRIP12 (thyroid hormone receptor interactor 12)
- LZTS3 (leucine zipper tumor suppressor family member 3)
- ANKRD13C (ankyrin repeat domain 13C)
- FAM3C (family with sequence similarity 3, member C)
- METTL16 (methyltransferase like 16)
- TRAF3 (TNF receptor associated factor 3)
- CXCR8 (C-X-C motif chemokine receptor 8)
- CHIC1 (cysteine rich hydrophobic domain 1)
- TMEM245 (transmembrane protein 245)
- OSBPL11 (oxysterol binding protein like 11)
- SLC29A4 (solute carrier family 29 member 4)
- MIER3 (MIER family member 3)
- PLEKHF2 (pleckstrin homology and FYVE domain containing 2)
- TBXAS1 (thromboxane A synthase 1)
- SEC63 (SEC63 homolog, protein translocation regulator)
- KMT5B (lysine methyltransferase 5B)
- LOC107049580 (bolA-like protein 1)
- ATAD2B (ATPase family, AAA domain containing 2B)
- ARFGAP2 (ADP ribosylation factor GTPase activating protein 2)
- NEK6 (NIMA related kinase 6)
- PISD (phosphatidylserine decarboxylase)
- TEX9 (testis expressed 9)
- CCNDBP1 (cyclin D1 binding protein 1)
- TARDBP (TAR DNA binding protein)
- PLEKHJ1 (pleckstrin homology domain containing J1)
- PMM2 (phosphomannomutase 2)
- AP3B1 (adaptor related protein complex 3 beta 1 subunit)
- RAB14 (RAB14, member RAS oncogene family)
- CNR1 (cannabinoid receptor 1)
- MOCS1 (molybdenum cofactor synthesis 1)
- FXYD6 (FXYD domain containing ion transport regulator 6)
- TCF7L2 (transcription factor 7-like 2 (T-cell specific, HMG-box))
- SPINT1 (serine peptidase inhibitor, Kunitz type 1)
- AFAP1 (actin filament associated protein 1)
- OAF (out at first homolog)
- CIPC (CLOCK interacting pacemaker)
- TMEM41B (transmembrane protein 41B)
- ZBTB10 (zinc finger and BTB domain containing 10)
- CELF1 (CUGBP Elav-like family member 1)
- XKR6 (XK related 6)
- ZBTB42 (zinc finger and BTB domain containing 42)
- KIF1B (kinesin family member 1B)
- SGMS2 (sphingomyelin synthase 2)
- TMEM229B (transmembrane protein 229B)
- GAN (gigaxonin)
- NUP58 (nucleoporin 58)
- IRF2 (interferon regulatory factor 2)
- NUFIP2 (NUFIP2, FMR1 interacting protein 2)
- TOR4A (torsin family 4 member A)
- IL8L1 (interleukin 8-like 1)
- INO80D (INO80 complex subunit D)
- YPEL1 (yippee like 1)
- RBM12 (RNA binding motif protein 12)
- GNA12 (G protein subunit alpha 12)
- C12orf75 (chromosome 12 open reading frame 75)
- ALDH6A1 (aldehyde dehydrogenase 6 family member A1)
- GALNT1 (polypeptide N-acetylgalactosaminyltransferase 1)
- DNAJA4 (DnaJ heat shock protein family (Hsp40) member A4)
- TAB1 (TGF-beta activated kinase 1 (MAP3K7) binding protein 1)
- ATF1 (activating transcription factor 1)
- PFKFB2 (6-phosphofructo-2-kinase/fructose-2,6-biphosphatase 2)
- BORCS5 (BLOC-1 related complex subunit 5)
- SYNGR2 (synaptogyrin 2)
- TTL (tubulin tyrosine ligase)
- CIAPIN1 (cytokine induced apoptosis inhibitor 1)
- ARL4C (ADP ribosylation factor like GTPase 4C)
- BDNF (brain derived neurotrophic factor)
- ZNF516 (zinc finger protein 516)
- IKZF1 (IKAROS family zinc finger 1)
- BIN1 (bridging integrator 1)
- ADAMTS18 (ADAM metallopeptidase with thrombospondin type 1 motif 18)
- AMOTL2 (angiomotin like 2)
- ZNF106 (zinc finger protein 106)
- LOC771552 (cytosolic phospholipase A2 epsilon-like)
- ADAP1L (arf-GAP with dual PH domain-containing protein 1-like)
- G3BP2 (G3BP stress granule assembly factor 2)
- CHD7 (chromodomain helicase DNA binding protein 7)
- ARNT2 (aryl hydrocarbon receptor nuclear translocator 2)
- GRM1 (glutamate metabotropic receptor 1)
- ORMDL3 (ORMDL sphingolipid biosynthesis regulator 3)
- PEX26 (peroxisomal biogenesis factor 26)
- IPPK (inositol-pentakisphosphate 2-kinase)
- DNAJC7 (DnaJ heat shock protein family (Hsp40) member C7)

Transcript models since retired from RefSeq, score 80 or more (190):
NM_001012585, XM_003642808, XM_004934974, XM_004936599, XM_004937722, XM_004937723, XM_004937725, XM_004937731, XM_004937909, XM_004940304, XM_004940528, XM_004941191, XM_004941321, XM_004943854, XM_004944731, XM_004949695, XM_004949717, XM_004949718, XM_004949720, XM_015273047, XM_015273158, XM_015273159, XM_015273697, XM_015275605, XM_015275608,
XM_015275611, XM_015276157, XM_015276158, XM_015276360, XM_015276724, XM_015276966, XM_015276967, XM_015277234, XM_015277279, XM_015277328, XM_015277329, XM_015277581, XM_015278277, XM_015278314, XM_015278395, XM_015278404, XM_015278415, XM_015278437, XM_015278478, XM_015278480, XM_015278482, XM_015279150, XM_015279442, XM_015279443, XM_015279671,
XM_015279674, XM_015279742, XM_015279744, XM_015279745, XM_015279746, XM_015279747, XM_015279748, XM_015279749, XM_015279750, XM_015279751, XM_015279752, XM_015282176, XM_015282270, XM_015282271, XM_015282273, XM_015282274, XM_015282275, XM_015282276, XM_015282277, XM_015282602, XM_015282604, XM_015282606, XM_015282608, XM_015282673, XM_015282674,
XM_015283110, XM_015283444, XM_015283805, XM_015283838, XM_015284080, XM_015284485, XM_015284571, XM_015284635, XM_015284909, XM_015285284, XM_015285285, XM_015285605, XM_015286157, XM_015286401, XM_015286402, XM_015286403, XM_015286404, XM_015286405, XM_015286406, XM_015286407, XM_015286408, XM_015286409, XM_015286411, XM_015286823, XM_015286993,
XM_015287000, XM_015287106, XM_015287107, XM_015287325, XM_015287331, XM_015287332, XM_015287333, XM_015287334, XM_015287357, XM_015287366, XM_015287588, XM_015287818, XM_015287823, XM_015288548, XM_015288554, XM_015288555, XM_015288556, XM_015288794, XM_015288799, XM_015288805, XM_015288813, XM_015289677, XM_015289678, XM_015289679, XM_015289803,
XM_015289804, XM_015289805, XM_015289809, XM_015289811, XM_015289812, XM_015289813, XM_015289814, XM_015289818, XM_015289832, XM_015289957, XM_015290462, XM_015291491, XM_015291492, XM_015291508, XM_015291636, XM_015291850, XM_015292041, XM_015292919, XM_015293289, XM_015293332, XM_015293337, XM_015293371, XM_015293418, XM_015294029, XM_015294193,
XM_015294195, XM_015294199, XM_015294361, XM_015294526, XM_015294527, XM_015294530, XM_015294825, XM_015295865, XM_015296276, XM_015296774, XM_015296777, XM_015296778, XM_015296779, XM_015296780, XM_015296781, XM_015297409, XM_015297410, XM_015297412, XM_015297413, XM_015297415, XM_015297746, XM_015298004, XM_015298059, XM_015298061, XM_015298735,
XM_015298743, XM_015299362, XM_015299928, XM_015299930, XM_414420, XM_415450, XM_416334, XM_417811, XM_420237, XM_421181, XM_421333, XM_422396, XM_422725, XM_425084, XM_425495
